Organism: Homo sapiens
Source: Probes & Drugs

Targets (20):
- ABCB11 (ATP binding cassette subfamily B member 11): biochemical pActivity 5.24
- ADORA3 (adenosine A3 receptor): biochemical pActivity 5.1
- ADRA1A (adrenoceptor alpha 1A): cellular pActivity 5.14
- AGTR1 (angiotensin II receptor type 1): biochemical pActivity 4.89
- AR (androgen receptor): biochemical pActivity 4.77
- CKS1B (CDC28 protein kinase regulatory subunit 1B): biochemical pActivity 4.37
- CNR1 (cannabinoid receptor 1): cellular pActivity 4.55
- HTR1A (5-hydroxytryptamine receptor 1A): cellular pActivity 4.62
- HTR2A (5-hydroxytryptamine receptor 2A): cellular pActivity 4.8
- HTR2B (5-hydroxytryptamine receptor 2B): cellular pActivity 4.92
- NR1I2 (nuclear receptor subfamily 1 group I member 2): biochemical pActivity 5.95
- OPRD1 (opioid receptor delta 1): biochemical pActivity 4.6
- OPRK1 (opioid receptor kappa 1): biochemical pActivity 4.54
- PDE4D (phosphodiesterase 4D): biochemical pActivity 5.32
- PTGDR (prostaglandin D2 receptor): cellular pActivity 7.0
- PTGIR (prostaglandin I2 receptor): agonist; biochemical pActivity 6.59; cellular pActivity 6.7; drug target
- SCN5A (sodium voltage-gated channel alpha subunit 5): cellular pActivity 4.35
- SKP1 (S-phase kinase associated protein 1): biochemical pActivity 4.37
- SKP2 (S-phase kinase associated protein 2): biochemical pActivity 4.37
- TBXA2R (thromboxane A2 receptor): biochemical pActivity 4.62

Compound: SELEXIPAG
